Organism: Homo sapiens
Source: miEAA, NPInter precursor

microRNAs (8):
hsa-mir-137 hsa-mir-150 hsa-mir-181c hsa-mir-181d hsa-mir-194-2 hsa-mir-32 hsa-mir-448 hsa-mir-98

microRNA set: RP11-170L3.8
